Organism: Homo sapiens
Source: Gene Ontology annotations
Aspect: biological process
Evidence codes: IDA direct assay; IEA electronic annotation; IMP mutant phenotype; ISS sequence or structural similarity

Genes annotated directly (5):
- IRAK3 (interleukin 1 receptor associated kinase 3): involved in, IEA; ISS PMID:12150927
- TGFB3 (transforming growth factor beta 3): involved in, IDA PMID:20875417; IEA
- CUEDC2 (CUE domain containing 2): acts upstream of or within, IMP PMID:24882011
- TGFB2 (transforming growth factor beta 2): involved in, IDA PMID:20875417; IEA
- TGFB1 (transforming growth factor beta 1): involved in, IDA PMID:20875417; IEA

GO term: negative regulation of macrophage cytokine production
Any process that decreases the rate, frequency or extent of macrophage cytokine production. Macrophage cytokine production is the appearance of a chemokine due to biosynthesis or secretion following a cellular stimulus, resulting in an increase in its intracellular or extracellular levels.
Identifier: GO:0010936
Parent terms: is a negative regulation of cytokine production involved in immune response; is a regulation of macrophage cytokine production
Regulates: negatively regulates macrophage cytokine production
